# GNF-Pf-4325 BOSS

Organism: Homo sapiens
Source: Enrichr library DSigDB
Set type: genes related to a drug: targets, kinase assay hits, perturbation signatures and literature links
Resource: http://tanlab.ucdenver.edu/DSigDB/DSigDBv1.0/

Genes (43):
ABCA1, ADRB2, ATAD5, AURKB, BCL2L11, BDNF-AS, CASP3, CFTR, EIF4A1, EPAS1, EPHB2, HIF1A, IDH1, IL1B, INS, MAPK14, MAPK3, MAPK8, MDM2, MDM4, MITF, MTOR, NCOA1, NCOA2, NCOA3,
NFE2L2, NLRP3, NOD2, NR2E3, NR2F2, NR5A1, NR5A2, PAX8, POLD4, PRNP, RIPK2, RNASEH2A, SLC25A20, SMAD3, STK33, TDP1, TNF, TNFRSF10B
